# mitocytosis

Organism: Mus musculus
Source: Gene Ontology annotations
Aspect: biological process
Evidence codes: IBA biological aspect of ancestor; IDA direct assay; IEA electronic annotation; IMP mutant phenotype; ISO sequence orthology; ISS sequence or structural similarity

A migrasome-mediated selective removal of damaged mitochondria process that maintains mitochondrion homeostasis in migrating cells.

Genes annotated directly (8):
- Dnm1l (dynamin 1-like): acts upstream of or within, IMP PMID:34048705
- Dynll1 (dynein light chain LC8-type 1): acts upstream of or within, IMP PMID:34048705
- Epcip (exosomal polycystin 1 interacting protein): involved in, ISS; IBA; IEA; ISO
- Kif5b (kinesin family member 5B): acts upstream of or within, IMP PMID:34048705
- Myo19 (myosin XIX): acts upstream of or within, IDA PMID:34048705; IMP PMID:34048705
- Pkd1 (polycystin 1, transient receptor potential channel interacting): involved in, ISS; IEA; ISO
- Tspan4 (tetraspanin 4): acts upstream of or within, IDA PMID:34048705
- Tspan9 (tetraspanin 9): acts upstream of or within, IDA PMID:34048705; IMP PMID:34048705

Identifier: GO:0160040
Parent terms: is a mitochondrion distribution; is a establishment of mitochondrion localization; is a migracytosis
